Organism: Homo sapiens
Source: Enrichr library Rummagene signatures
Set type: gene sets mined from supplementary tables of open-access papers
Resource: https://rummagene.com/

Labelled up (60):
- ACAD11 (acyl-CoA dehydrogenase family member 11)
- ACADSB (acyl-CoA dehydrogenase short/branched chain)
- ACP6 (acid phosphatase 6, lysophosphatidic)
- ASS1 (argininosuccinate synthase 1)
- ATP5F1C (ATP synthase F1 subunit gamma)
- ATXN3 (ataxin 3)
- BCL2 (BCL2 apoptosis regulator)
- CALM2 (calmodulin 2)
- CAPN2 (calpain 2)
- D2HGDH (D-2-hydroxyglutarate dehydrogenase)
- FLCN (folliculin)
- GCLC (glutamate-cysteine ligase catalytic subunit)
- GCLM (glutamate-cysteine ligase modifier subunit)
- GPT2 (glutamic--pyruvic transaminase 2)
- HAX1 (HCLS1 associated protein X-1)
- IMMP2L (inner mitochondrial membrane peptidase subunit 2)
- ISCU (iron-sulfur cluster assembly enzyme)
- JMJD7-PLA2G4B (JMJD7-PLA2G4B readthrough)
- KAT2A (lysine acetyltransferase 2A)
- LIAS (lipoic acid synthetase)
- LONP1 (lon peptidase 1, mitochondrial)
- MARCHF5 (membrane associated ring-CH-type finger 5)
- MCUR1 (mitochondrial calcium uniporter regulator 1)
- MLXIP (MLX interacting protein)
- MRPL32 (mitochondrial ribosomal protein L32)
- MSTO1 (misato mitochondrial distribution and morphology regulator 1)
- MTERF1 (mitochondrial transcription termination factor 1)
- MTHFD1L (methylenetetrahydrofolate dehydrogenase (NADP+ dependent) 1 like)
- MTHFD2 (methylenetetrahydrofolate dehydrogenase (NADP+ dependent) 2, methenyltetrahydrofolate cyclohydrolase)
- MTHFS (methenyltetrahydrofolate synthetase)
- NADK2 (NAD kinase 2, mitochondrial)
- NBR1 (NBR1 autophagy cargo receptor)
- NDUFAF7 (NADH:ubiquinone oxidoreductase complex assembly factor 7)
- OGT (O-linked N-acetylglucosamine (GlcNAc) transferase)
- OXCT1 (3-oxoacid CoA-transferase 1)
- PCK2 (phosphoenolpyruvate carboxykinase 2, mitochondrial)
- PDZD8 (PDZ domain containing 8)
- PHYKPL (5-phosphohydroxy-L-lysine phospho-lyase)
- PLA2G4B (phospholipase A2 group IVB)
- POLRMT (RNA polymerase mitochondrial)
- PPM1K (protein phosphatase, Mg2+/Mn2+ dependent 1K)
- PPOX (protoporphyrinogen oxidase)
- PRELID3B (PRELI domain containing 3B)
- PRIMPOL (primase and DNA directed polymerase)
- PRNP (prion protein (Kanno blood group))
- PYCR1 (pyrroline-5-carboxylate reductase 1)
- PYCR2 (pyrroline-5-carboxylate reductase 2)
- SHMT2 (serine hydroxymethyltransferase 2)
- SLC25A29 (solute carrier family 25 member 29)
- SLC25A36 (solute carrier family 25 member 36)
- SLC25A37 (solute carrier family 25 member 37)
- SLC27A1 (solute carrier family 27 member 1)
- SQSTM1 (sequestosome 1)
- TFRC (transferrin receptor)
- TIMM23 (translocase of inner mitochondrial membrane 23)
- TIMM23B (translocase of inner mitochondrial membrane 23 homolog B)
- TIMM44 (translocase of inner mitochondrial membrane 44)
- TK2 (thymidine kinase 2)
- VRK2 (VRK serine/threonine kinase 2)
- WDR35 (WD repeat domain 35)

Gene list: PMC10103842-DataSheet4.xlsx-ONC201 GO UP-Mitochondrial Transcripts
Study: PMC10103842
